Organism: Saccharomyces cerevisiae S288C
Source: Gene Ontology annotations
Aspect: biological process
Evidence codes: IMP mutant phenotype

Genes annotated directly (1):
- IMH1 (Imh1p): involved in, IMP PMID:22767516

GO term: protein targeting to Golgi apparatus
The process of targeting specific proteins to the Golgi apparatus. Usually requires an organelle-specific protein sequence motif or a protein modification (for example a palmitoylation).
Identifier: GO:0140450
Parent terms: is a protein targeting; is a establishment of protein localization to organelle
